GO0004022 alcohol dehydrogenase nad activity
Mus musculus, miEAA, miRWalk GO mature

microRNAs (1):
mmu-miR-301b-3p
